GOMF_NADPLUS_BINDING
Mus musculus, MSigDB 2026.2.Mm, GO molecular function

NAD+ binding

Exact source: GO:0070403

Members (19):
Glud1, Uxs1, Aldh1a1, Sirt6, Hadha, Aldh1a7, Aldh9a1, Sirt1, Parp14, Ehhadh, Cryl1, Hpgd, Aldh1a3, Sirt7, Sirt5, Sirt2, Sirt4, Sirt3, Hadh
